GO term: carboxylic acid transmembrane transporter activity
Species: Rattus norvegicus
Database: Gene Ontology annotations
Description: Enables the transfer of carboxylic acids from one side of a membrane to the other. Carboxylic acids are organic acids containing one or more carboxyl (COOH) groups or anions (COO-).
Identifier: GO:0046943
Parent terms: is a transmembrane transporter activity
Child terms with annotated genes: sulfur amino acid transmembrane transporter activity (10); beta-alanine transmembrane transporter activity (2); proline:proton symporter activity (2); proline:sodium symporter activity (7); dicarboxylic acid transmembrane transporter activity (58); UDP-glucuronate transmembrane transporter activity (2); monocarboxylic acid transmembrane transporter activity (48); L-ascorbate:sodium symporter activity (2); bile acid transmembrane transporter activity (20); tricarboxylic acid transmembrane transporter activity (7); aromatic amino acid transmembrane transporter activity (11); L-amino acid transmembrane transporter activity (72); gamma-aminobutyric acid transmembrane transporter activity (11); glycine transmembrane transporter activity (13); L-ascorbic acid transmembrane transporter activity (2); secondary active monocarboxylate transmembrane transporter activity (18); branched-chain amino acid transmembrane transporter activity (10); alanine transmembrane transporter activity (18); ATPase-coupled carboxylic acid transmembrane transporter activity (3); D-amino acid transmembrane transporter activity (1); arginine:ornithine antiporter activity (2); S-adenosyl-L-methionine:S-adenosyl-L-homocysteine antiporter activity (1)
Aspect: molecular function
Evidence codes: IBA biological aspect of ancestor; IEA electronic annotation; IMP mutant phenotype; ISO sequence orthology

Genes annotated directly (3):
- Slc16a1 (solute carrier family 16 member 1): enables, IMP (has target start location external side of plasma membrane; has target end location cytoplasmic side of plasma membrane; has input benzoic acid; occurs in brain microvascular endothelial cell) PMID:10714609
- Abcb1a (ATP binding cassette subfamily B member 1A): enables, ISO
- Abcc1 (ATP binding cassette subfamily C member 1): enables, IBA; ISO

Genes annotated directly: enables, IEA (19):
- Slc38a1 (solute carrier family 38, member 1)
- Slc38a11 (solute carrier family 38, member 11)
- Slc38a3 (solute carrier family 38, member 3)
- Slc38a5 (solute carrier family 38, member 5)
- Slc38a6 (solute carrier family 38, member 6)
- Slc7a14 (solute carrier family 7, member 14)
- Slc38a7 (solute carrier family 38, member 7)
- Slc36a3 (solute carrier family 36, member 3)
- Slc32a1 (solute carrier family 32 member 1)
- Slc36a2 (solute carrier family 36 member 2)
- Slc36a1 (solute carrier family 36 member 1)
- Slc38a4 (solute carrier family 38, member 4)
- Slc38a10 (solute carrier family 38, member 10)
- Slc38a2 (solute carrier family 38, member 2)
- Slc36a4 (solute carrier family 36 member 4)
- Slc38a9 (solute carrier family 38, member 9)
- Slc25a21 (solute carrier family 25 member 21)
- Slc7a4 (solute carrier family 7, member 4)
- Slc38a8 (solute carrier family 38, member 8)

Further genes annotated to more specific terms (171):
Sfxn1, Slc16a9, Ucp2, Slc7a13, Slc1a3, Slc6a12, Slc16a8, Slc16a3, Slc6a15, Slc7a15, Slc19a1, Slco1a6, Slc51a, Mpc2, Slc7a7, Slc7a8, Slc6a11, Slc7a5, Sfxn5, Slc15a4, Grin3b, Slc5a6, Slc7a3, Tspo2, Slc7a3l1,
Slc22a13, Slco1a4, Gria2, Mpc1, Slc25a45, Slco1c1, Slc7a1, Taf7, Slco1a1, Slc26a6, Slc6a1, Slc17a8, Slc25a22, Fabp5, Abcd3, Grid1, Slc17a6, Slc7a11, Mfsd2a, Abcd2, Nherf1, Tmem44, Slc1a1, Slc25a1, Slc1a5,
Slc26a10, Gria4, Slc23a2, Slc6a5, Slc10a3, Slc25a18, Slc16a14, Slc27a5, Slc16a13, Grin2d, Abcc3, Slc16a11, Slc7a2, Slc25a2, Slc6a7, Mfsd12, Slc10a2, Slc7a6, Slc1a2, Slco1a8, Slc47a1, Slc25a10, Slc1a4, Slc35g1, Abcb11,
Slc10a6, Slc1a7, Slc22a2, Grin2b, Slc16a7, Slc22a6, Slc27a4, Slc26a8, Ctns, Slc26a3, Slc5a12, Grid2, Slc26a9, Nat3, Sfxn3, Slc51b, Fabp2, Abcd1, Slc5a8, Slc10a5, Slc25a12, Slc13a2, Slc22a30, Slc6a6, Slc43a3,
Fabp4, Slc43a2, Slc1a6, Slc25a15, Slc7a9, Grin1, Slc6a8, Slc6a9, Slc10a4, Slc26a4, Slc46a1, Slc27a2, Slc25a35, Slc6a20b, Slc6a13, Slc6a19, Abcg2, Gria1, Slc10a1, Gria3, Slc7a12l1, Slc26a5, Slc66a1, Slc25a29, Ceacam1,
Grik1, Grik5, Slc16a5, Slc17a5, Slc26a7, Slc16a12, Slc27a1, Abcc4, Slc13a5, Slc13a3, Slc22a7, Slc7a10, Slc25a38, Slc26a2, Slco1a5, Slc35d2, Cd36l1, Fabp1, Slc2a1, Cd36, Abcc2, Slc25a13, LOC134486712, Grin3a, Fabp3,
Slc35d1, Grik3, Slc6a14, Slc43a1, Slc16a10, Slc26a1, Slc25a44, Slc3a2, Slc25a11, Grin2a, Slc25a26, Slco1b2, Slc17a7, Slc10a7, Grik4, Grin2c, Slc23a1, Slc3a1, Grik2, Slc27a6, Slc6a20a
